regulation of protein transport
Homo sapiens, miEAA, miRPathDB GO Biological process mature

microRNAs (24):
hsa-miR-125a-5p, hsa-miR-126-3p, hsa-miR-143-3p, hsa-miR-146a-5p, hsa-miR-155-3p, hsa-miR-199a-5p, hsa-miR-200a-3p, hsa-miR-200c-5p, hsa-miR-203a-3p, hsa-miR-205-5p, hsa-miR-22-3p, hsa-miR-223-3p, hsa-miR-27a-3p, hsa-miR-29a-3p, hsa-miR-29b-3p, hsa-miR-30a-5p, hsa-miR-31-5p, hsa-miR-33a-5p, hsa-miR-34a-5p, hsa-miR-4278, hsa-miR-4761-3p, hsa-miR-550a-3p, hsa-miR-625-3p, hsa-miR-9-5p
